Organism: Mus musculus
Source: Enrichr library MGI Mammalian Phenotype Level 4 2024
Set type: genes associated with a phenotype
Resource: http://www.informatics.jax.org/

Genes (35):
Ano5, Bbx, Calca, Chad, Clcn7, Cldn18, Clec11a, Col12a1, Col1a1, Col1a2, Csf1r, Ebf2, Esr1, Fgfr3, Fzd9, Gja1, Id1, Il10, Inpp5d, Isg15, Klf10, Lgals3, Lrp5, Mecom, Ncor2,
Pls3, Ppard, Ppib, Runx3, Serpinf1, Sfrp4, Slc24a3, Snx10, Stim1, Wnt16

Gene set: Decreased Bone Strength MP:0004991
